# TG(14:0/22:4(7Z,10Z,13Z,16Z)/18:3(9Z,12Z,15Z))

Organism: Homo sapiens
Source: Harmonizome dataset HMDB Metabolites of Enzymes
Set type: metabolite
Association: protein-metabolite associations by manual literature curation
Measurement: association by literature curation

Genes (34):
- CEL (carboxyl ester lipase)
- SLC27A1 (solute carrier family 27 member 1)
- CD36 (CD36 molecule (CD36 blood group))
- CES1 (carboxylesterase 1)
- LIPC (lipase C, hepatic type)
- P4HB (prolyl 4-hydroxylase subunit beta)
- APOB (apolipoprotein B)
- LIPE (lipase E, hormone sensitive type)
- LPL (lipoprotein lipase)
- PLB1 (phospholipase B1)
- LIPG (lipase G, endothelial type)
- PNLIPRP1 (pancreatic lipase related protein 1)
- PNPLA4 (patatin like domain 4, phospholipase and triacylglycerol lipase)
- PNLIP (pancreatic lipase)
- APOE (apolipoprotein E)
- PNLIPRP2 (pancreatic lipase related protein 2 (gene/pseudogene))
- CPT1B (carnitine palmitoyltransferase 1B)
- MTTP (microsomal triglyceride transfer protein)
- MOGAT3 (monoacylglycerol O-acyltransferase 3)
- MGLL (monoglyceride lipase)
- APOC3 (apolipoprotein C3)
- APOA4 (apolipoprotein A4)
- CETP (cholesteryl ester transfer protein)
- MOGAT2 (monoacylglycerol O-acyltransferase 2)
- LIPA (lipase A, lysosomal acid type)
- CPT2 (carnitine palmitoyltransferase 2)
- CPT1A (carnitine palmitoyltransferase 1A)
- APOA5 (apolipoprotein A5)
- MOGAT1 (monoacylglycerol O-acyltransferase 1)
- DGAT2 (diacylglycerol O-acyltransferase 2)
- APOA1 (apolipoprotein A1)
- PNPLA3 (patatin like domain 3, 1-acylglycerol-3-phosphate O-acyltransferase)
- DGAT1 (diacylglycerol O-acyltransferase 1)
- LIPF (lipase F, gastric type)

Link: http://www.hmdb.ca/metabolites/HMDB42714
